Structure: ABarapappa
Species: Caenorhabditis elegans
Database: WormBase anatomy annotations
Description: embryonic cell
Identifier: WBbt:0006309
Parent terms: is a embryonic cell

Genes expressed here (5):
- egl-18 (Putative transcription factor egl-18): WBPaper00004833
- elt-6 (Transcription factor elt-6): WBPaper00040986; WBPaper00004833
- nhr-2 (Nuclear hormone receptor family member nhr-2): uncertain, WBPaper00002779
- hcp-3 (Histone H3-like centromeric protein hcp-3): uncertain, WBPaper00005281
- pha-4 (Defective pharyngeal development protein 4): WBPaper00031983 | enriched, WBPaper00061340

Genes expressed here: WBPaper00040986 (10):
- nhr-49 (NR LBD domain-containing protein;Nuclear hormone receptor family member nhr-49)
- dhhc-10 (Palmitoyltransferase)
- ceh-21 (Homeobox protein ceh-21)
- myrf-2 (Myelin regulatory factor homolog 2, N-terminal)
- cdc-5L (Cell division cycle 5-like protein)
- lin-26 (Transcription factor lin-26)
- C25D7.10 (TPT domain-containing protein)
- B0310.2 (C2H2-type domain-containing protein;Putative zinc finger protein B0310.2)
- eef-1A.1 (Elongation factor 1-alpha)
- C50F7.5 (Basic proline-rich protein)

Genes expressed here: enriched, WBPaper00061340 (298):
W04H10.2, nefr-1, F26F4.6, C39B5.2, alkb-8, ZK512.1, lgc-11, Y50D4A.5, atz-1, duxl-1, F26F4.5, klp-19, D2096.7, R08E3.3, mdt-4, erh-2, mcat-1, sas-7, ztf-11, mob-1, ugt-61, ify-1, homt-1, C05A9.2, T20G5.8,
zeel-1, mdf-1, tgt-2, hil-3, npp-19, W04A8.5, dgn-1, skr-21, ascc-1, hlh-14, F57G12.1, dhps-1, ttr-9, T24C4.2, lin-12, mcrs-1, glit-1, lin-17, C41D11.9, sas-5, pop-1, F14B4.1, tam-1, M03B6.4, lsm-8,
C04H5.1, F44F1.6, F40G9.5, T02E9.5, lpd-2, adah-1, JC8.7, nhr-102, ces-1, enpl-1, nars-2, smf-1, Y71F9AL.6, his-60, metl-5, C03C10.2, F48E3.6, rfp-1, mdt-20, Y71H2B.11, chaf-1, gop-2, T25D10.4, T23H2.3, ZK686.5,
C08F1.6, clec-258, C14B1.2, cest-7, ddx-10, hira-1, C09G12.17, ncl-1, Y66D12A.19, nyn-1, dph-1, Y17G9B.11, C01A2.1, B0205.9, ZK632.11, F28B4.4, tag-342, F07B7.8, ZK836.3, snr-1, ceh-34, hmgs-1, glel-1, C34F6.5, abce-1,
fbxb-66, wapl-1, F40G9.15, wve-1, chat-1, W09G3.1, hlh-2, npp-2, ceh-32, T26C12.3, F21D9.1, C30A5.4, cpf-1, mrps-2, his-24, rfc-1, npr-25, asfl-1, ugt-11, npp-4, T02H6.1, ver-3, hda-2, T10E9.2, tmed-13,
T12G3.4, arch-1, mdt-6, ubc-17, C40A11.4, C08F1.10, knl-2, skr-20, hpo-12, Y46G5A.8, plrg-1, T16A1.10, F39B2.3, T27A1.2, mis-12, cdk-4, ZK1058.3, fdps-1, algn-2, K02F3.12, C24H12.2, gmn-1, mes-4, C14B1.3, cfp-1,
rfc-3, Y45G5AM.7, rfc-4, Y23H5B.5, fbxc-34, F39B2.5, C40A11.6, Y82E9BL.18, Y47G6A.31, trul-1, nop-1, sld-2, W04D2.4, T04D1.2, fbxa-23, C40A11.3, F19B10.4, dhhc-1, prmt-1, pir-2, F10E9.4, ZK899.2, R04A9.7, ceh-45, dhs-13,
K11G12.6, bud-31, vep-1, cmt-1, znf-236, tcl-2, spe-42, fbxb-70, F26F4.8, F26E4.7, gem-4, fbxc-25, fbxl-2, pigg-1, spdl-1, nlr-1, F21D9.11, C17E4.11, fbxl-5, pash-1, F16B12.6, chl-1, Y47D3A.1, Y82E9BR.17, C03D6.9,
F33H2.6, R05D11.9, efhd-1, F56A8.5, cacn-1, cfz-2, C24H12.1, eya-1, C40A11.2, fbxc-51, vab-15, ruvb-1, Y5F2A.4, F38A5.2, sys-1, T04H1.5, fbxb-37, tsp-13, R166.2, T10E9.1, his-32, F26A1.1, T25B2.1, rmif-2, asp-4,
gtsf-1, cdk-7, ctf-18, C48D1.1, Y75B8A.18, cyk-4, rbbp-5, F31E3.6, Y51H7C.10, cest-17, Y4C6B.1, R05D3.8, C09G4.4, fbxc-19, hex-2, cdl-1, F09G2.2, urb-1, sfxn-1.4, hpo-31, K10D2.5, rsa-1, erl-1, T26E3.4, smg-3,
lipl-7, npp-16, C45B11.6, grl-11, pir-1, C08B11.9, C06E1.1, efn-4, epc-1, hil-2, nfyb-1, F40G9.6, unc-86, pha-1, sre-52, smrc-1, fbxa-83, damt-1, cdc-14, F56A8.4, fbxb-41, cpn-1, ceh-53, egl-44, Y20F4.8,
gcna-1, fbxb-45, spe-36, col-176, T28C6.10, his-31, cox-11, pdi-1, R06C7.6, W05H9.4, sgo-1, sto-1, casc-3, swan-1, dod-6, efl-3, nlp-27, T06E6.1, D1022.4, lam-3, egl-46, W03G11.4, gadr-3
